# methionine adenosyltransferase activity

Organism: Mus musculus
Source: Gene Ontology annotations
Aspect: molecular function
Evidence codes: IBA biological aspect of ancestor; IDA direct assay; IEA electronic annotation; ISO sequence orthology; ISS sequence or structural similarity; TAS traceable author statement

Catalysis of the reaction: ATP + L-methionine + H2O = phosphate + diphosphate + S-adenosyl-L-methionine.

Genes annotated directly (2):
- Mat2a (methionine adenosyltransferase 2A): enables, IDA PMID:12023972; IEA; ISS; IBA; 1 more
- Mat1a (methionine adenosyltransferase 1A): enables, TAS PMID:8314764; IEA; ISS; IBA; 1 more

Identifier: GO:0004478
Parent terms: is a transferase activity, transferring alkyl or aryl (other than methyl) groups
